Organism: Homo sapiens
Source: miEAA, NPInter mature

microRNAs (35):
- hsa-miR-103b
- hsa-miR-1224-3p
- hsa-miR-130a-3p
- hsa-miR-143-3p
- hsa-miR-15b-5p
- hsa-miR-16-1-3p
- hsa-miR-195-3p
- hsa-miR-214-5p
- hsa-miR-216a-3p
- hsa-miR-217-5p
- hsa-miR-23a-3p
- hsa-miR-23b-3p
- hsa-miR-23c
- hsa-miR-28-3p
- hsa-miR-299-3p
- hsa-miR-31-5p
- hsa-miR-320b
- hsa-miR-320c
- hsa-miR-320d
- hsa-miR-330-3p
- hsa-miR-338-3p
- hsa-miR-33a-3p
- hsa-miR-33b-3p
- hsa-miR-346
- hsa-miR-370-3p
- hsa-miR-423-5p
- hsa-miR-424-5p
- hsa-miR-4429
- hsa-miR-4770
- hsa-miR-497-3p
- hsa-miR-503-3p
- hsa-miR-6088
- hsa-miR-6893-3p
- hsa-miR-7-2-3p
- hsa-miR-877-3p

microRNA set: NAT9
